SWI/SNF BRG1/BAF in Chromatin Remodeling
Homo sapiens, Enrichr library Elsevier Pathway Collection

Set type: genes taking part in a curated pathway
Resource: http://www.transgene.ru/disease-pathways/

Genes (15):
- ACTB (actin beta)
- ACTL6A (actin like 6A)
- ACTL6B (actin like 6B)
- ARID1A (AT-rich interaction domain 1A)
- HAT1 (histone acetyltransferase 1)
- NFIB (nuclear factor I B)
- NR3C1 (nuclear receptor subfamily 3 group C member 1)
- SMARCA4 (SWI/SNF related BAF chromatin remodeling complex subunit ATPase 4)
- SMARCB1 (SWI/SNF related BAF chromatin remodeling complex subunit B1)
- SMARCC1 (SWI/SNF related BAF chromatin remodeling complex subunit C1)
- SMARCC2 (SWI/SNF related BAF chromatin remodeling complex subunit C2)
- SMARCD1 (SWI/SNF related BAF chromatin remodeling complex subunit D1)
- SMARCD2 (SWI/SNF related BAF chromatin remodeling complex subunit D2)
- SMARCD3 (SWI/SNF related BAF chromatin remodeling complex subunit D3)
- SMARCE1 (SWI/SNF related BAF chromatin remodeling complex subunit E1)
